RIPK2 (Homo sapiens): relations recorded in curated interaction databases

RIPK2 interacts with ACTG1 (IntAct) [PMID 14743216]; ATF6 (BioGRID) [PMID 34623328]; ATG16L1 (BioGRID) [PMID 32909611]; ATP5F1D (IntAct) [PMID 17353931]; BCL10 (HPRD) [PMID 14638696]; BIRC2 (IntAct/BioGRID/HPRD) [PMID 9642260, 9705938, 19464198, 21931591, 30026309]; BIRC3 (IntAct/BioGRID/HPRD) [PMID 9642260, 9705938, 19464198, 21931591]; C6orf120 (IntAct/BioGRID) [PMID 32707033]; CALM2 (IntAct) [PMID 14743216]; CAMK4 (IntAct/BioGRID) [PMID 32707033]; CARD16 (BioGRID/HPRD) [PMID 11432859]; CARD6 (IntAct/DIP/BioGRID/HPRD) [PMID 12775719, 16418290]; CASP1 (IntAct/BioGRID/HPRD) [PMID 9705938]; CASP12 (BioGRID) [PMID 18329614]; CASP8 (HPRD) [PMID 9575181]; CD40 (BioGRID/HPRD) [PMID 9642260]; CEP43 (IntAct/BioGRID) [PMID 26638075]; CFLAR (BioGRID/HPRD) [PMID 9575181]; CHUK (BioGRID) [PMID 22547678]; CLTA (BioGRID) [PMID 34079125]; CNOT1 (IntAct/BioGRID) [PMID 32707033]; COG3 (IntAct/BioGRID) [PMID 32707033]; CTR9 (BioGRID) [PMID 36736316]; CUL3 (BioGRID) [PMID 35563538]; ECHS1 (IntAct) [PMID 17353931].
RIPK2 interacts with EIF2AK3 (BioGRID) [PMID 34623328]; ENO1 (IntAct) [PMID 14743216]; ERLIN1 (IntAct/BioGRID) [PMID 32707033, 34152391]; ERLIN2 (IntAct/BioGRID) [PMID 32707033, 34152391]; ERN1 (BioGRID) [PMID 34623328]; EZR (IntAct) [PMID 17353931]; FABP5 (IntAct) [PMID 17353931]; GAPDH (IntAct) [PMID 14743216]; GEMIN4 (IntAct) [PMID 14743216]; GXYLT1 (IntAct) [PMID 17353931]; HADHB (IntAct) [PMID 14743216]; HLA-A (IntAct) [PMID 34591642]; HNRNPA3 (IntAct) [PMID 17353931]; HSP90AA1 (IntAct) [PMID 14743216]; HSPA1L (IntAct) [PMID 14743216]; HSPA2 (IntAct) [PMID 14743216]; HSPA6 (IntAct) [PMID 14743216]; HSPA8 (IntAct) [PMID 14743216]; IGF2BP2 (IntAct/BioGRID) [PMID 32707033]; IKBKG (IntAct/BioGRID/HPRD) [PMID 10880512, 18079694]; IRAK1 (HPRD) [PMID 15691841]; IRF4 (BioGRID) [PMID 24670424]; KCTD12 (IntAct/BioGRID) [PMID 17353931]; KDM3A (IntAct/BioGRID) [PMID 23455924]; KIF14 (IntAct) [PMID 17353931].
RIPK2 interacts with LRRK2 (BioGRID) [PMID 20949042]; MAP3K4 (BioGRID) [PMID 21097508]; MAP3K7 (BioGRID) [PMID 17348859, 17947236, 17965022, 18079694]; MAVS (IntAct/BioGRID) [PMID 21903422]; MAX (BIND) [PMID 12808131]; MOV10 (BioGRID) [PMID 22658674]; MRPL2 (IntAct/BioGRID) [PMID 32707033]; MYC (BIND) [PMID 12808131]; MYH10 (IntAct) [PMID 14743216]; MYH9 (IntAct) [PMID 14743216]; MYO1D (IntAct) [PMID 14743216]; NAT16 (BioGRID) [PMID 22607974]; NFATC2 (IntAct) [PMID 17353931]; NGFR (BioGRID/HPRD) [PMID 11487608, 16498402]; NLRX1 (BioGRID) [PMID 36736316]; NOD1 (BIND/IntAct/DIP/BioGRID/HPRD) [PMID 10329646, 16517750, 17054981, 19667203, 23300079, 29997244]; NOD2 (BIND/IntAct/DIP/BioGRID/HPRD) [PMID 11087742, 15620648, 19592251, 19667203, 21097508, 21123652 and 6 more]; NXF1 (BioGRID) [PMID 22658674]; PCMT1 (IntAct) [PMID 17353931]; PELI3 (BioGRID) [PMID 23892723]; PHB2 (IntAct/BioGRID) [PMID 17353931]; PPP1R8 (BioGRID) [PMID 33961781]; PRDX5 (BioGRID) [PMID 36736316]; PRMT2 (IntAct/BioGRID) [PMID 23455924]; PRPH (BioGRID) [PMID 34079125].
RIPK2 interacts with PSMA6 (IntAct) [PMID 17353931]; PSMA7 (IntAct) [PMID 17353931]; PSMB5 (IntAct) [PMID 17353931]; RIPK1 (BioGRID) [PMID 22607974]; RNF168 (BioGRID) [PMID 34623328]; RNF31 (BioGRID) [PMID 22607974]; RPL36 (IntAct) [PMID 17353931]; RPL38 (IntAct/BioGRID) [PMID 17353931]; RPS14 (IntAct/BioGRID) [PMID 17353931]; SFN (IntAct) [PMID 36931259]; SHMT2 (BioGRID) [PMID 22658674]; SLK (IntAct/BioGRID) [PMID 32707033]; SMAD4 (BIND/HPRD) [PMID 15761153]; SMURF1 (BIND/HPRD) [PMID 15761153]; SOD2 (IntAct) [PMID 17353931]; SQSTM1 (BioGRID) [PMID 34079125, 35220902]; STK10 (IntAct/BioGRID) [PMID 32707033]; STRAP (BioGRID) [PMID 33961781]; TAB1 (BioGRID) [PMID 18079694]; TAB2 (BioGRID) [PMID 18079694]; TAF1 (BIND) [PMID 12808131]; TLR2 (BioGRID/HPRD) [PMID 11894098, 32909611]; TLR4 (HPRD) [PMID 15691841]; TMUB1 (IntAct/BioGRID) [PMID 32707033, 33961781]; TNFRSF1A (BioGRID/HPRD) [PMID 9642260].
RIPK2 interacts with TRAF1 (IntAct/BioGRID/HPRD) [PMID 9705938]; TRAF2 (IntAct/BioGRID/HPRD) [PMID 9705938, 21903422, 32707033]; TRAF3 (IntAct/BioGRID) [PMID 23333941, 32707033]; TRAF4 (BioGRID) [PMID 21097508]; TRAF5 (BioGRID/HPRD) [PMID 9642260]; TRAF6 (BioGRID/HPRD) [PMID 9642260, 18329614, 21097508]; TRIM14 (BioGRID) [PMID 29053956]; TUBA3C (IntAct) [PMID 14743216]; TUBA3D (IntAct) [PMID 14743216]; TUBB (IntAct) [PMID 14743216]; TUBB2B (IntAct) [PMID 14743216]; TUBB4A (IntAct) [PMID 14743216]; UBC (BioGRID) [PMID 23437331]; UBE2D1 (IntAct) [PMID 21931591]; UBE2I (IntAct/BioGRID/HPRD) [PMID 16189514]; VDAC1 (IntAct) [PMID 17353931]; VIM (IntAct/BioGRID) [PMID 14743216, 34079125]; XIAP (IntAct/DIP/BioGRID) [PMID 19667203, 21931591, 22607974, 22815893, 23818254, 25416956 and 7 more]; YWHAB (BioGRID) [PMID 34152391]; YWHAE (IntAct/BioGRID) [PMID 34152391, 36931259]; YWHAG (IntAct/BioGRID) [PMID 34152391, 36931259]; YWHAH (IntAct/BioGRID) [PMID 32707033]; YWHAQ (BioGRID) [PMID 34152391]; ZNRF4 (BioGRID) [PMID 28656966].